HES3 (hes family bHLH transcription factor 3)
Homo sapiens, ChEA3 tissue library, pancreas

Content: genes co-expressed with the factor in samples of this tissue

Co-expressed genes (299):
SLITRK2 TSGA10IP DLL1 CRABP1 VRTN RP6-43L17.1 PPP1R2P4 PGM5P4 RCOR2 SLC7A3 GPC2 PTPN13 NPY1R TBX22 LHFPL1 SOX21 RP11-364B14.3 PMEL SOX2 GATA4 PRM1 TMSB15A SOX11 AL050303.12 NIPSNAP1
KCNE5 NPY5R HNRNPA0 ZNF764 SSC4D CCKBR ACTN3 C5 NREP PDE11A PLAAT5 FAM184A KRTAP13-4 GUCA1A ANGPT2 FREM2 ARHGAP42P2 CRIPTOP7 AC009784.4 FZD2 TMEFF1 FOXA2 PURG SERPINF2 RARB
FAM131B IGDCC3 TUBB2B KDM6A MDK UGT3A1 IGLON5 HOXA1 NEUROG3 PLPPR3 HEY2 SALL1 EMID1 RP11-692N5.2 SPANXN2 ISX FAM171A2 SERPINF1 CRYM TMEM178A CPXM1 TRABD2B LLGL1 ZMYM3 AMOT
HMGB3 SORD2P NLGN4X CENPVL3 FIGNL2 RP1-215K18.4 TIA1 GULP1 SBK1 EFS LMX1B DPP10 ADAMTS7 PPP6R2P1 LRRC4B CRISPLD1 AC104131.1 TLCD4 RP5-961K14.1 PRKAB2 SMTNL2 CTD-2313D3.1 MMP26 WFIKKN1 KEL
FOXA1 SALL2 ART5 HNRNPLL GRIP2 ARSLP1 TESMIN OR10G8 CXXC4 PBX2 MRPL32P1 CTPS2 PLCL1 ARID3B LRCH2 ZSCAN10 AUTS2 MSI1 MKRN4P ASXL1 MYCL GFRA1 ZNF703 SINHCAF RP11-325P15.1
FBN3 SPMIP5 GDF3 OR4F2P HOXB1 ACSS3 IGFBP2 AGPAT4 CENPVL1 RP11-141O19.1 OR7E122P BCL7A FZD7 LRRN1 SP8 DUTP4 TRIM45 NF1P10 RBM46 NXPH2 DPYSL5 ZNF738 FSCN1P1 FZD9 NHS
ELAPOR2 HES1 QPRT CADM3 SOX1 FRZB F7 KRTAP9-9 MARCKS ZFP36L2 DPY19L3 NUAK1 CBX2 PGA5 PARD6G RAP2C RPRM AC096582.8 RIMS4 TUBA3GP GPBAR1 RP11-350D17.3 VANGL2 CERS4 STK26
PHF10 PTPN5 PLEKHG4B TCF7L1 POU3F4 JPH3 RBBP4 GYG2 ARSL LRAT KCNN1 VWCE GAL3ST3 CASK PCDHB5 HIC2 RGS2 HS3ST4 ZNF711 HES5 CTXN1 SHD LIN28A FGD1 LL22NC03-24A12.9
VPS37D ACKR3 TYRO3 CA14 RP11-318K12.1 RPEP6 CBX1 NR2F6 ENPP7P13 CCNJL SKIDA1 LRRC42 GPM6B FAM181B NHLRC4 WNK2 E2F5 CD164 IRF2BPL SEMA6A NEFL SOX3 PRTG ZNF391 DUSP15
KRT8P36 NEUROD4 STOX1 BRSK1 CTB-167G5.7 CBARP GOLGA2P10 ACTRT2 HOXC4 WDR86 LRRTM1 MAGEA4 AC243790.1 FLT1P1 CPZ CYP4F27P RAD1P2 GLYATL1 CLIC6 SVOPL MEX3A CASKIN1 UBE2R2 BAALC DCC
NFE2L3 FAM181A CFAP53P1 KDM5B HS6ST2 PNMA3 BNIP3P9 ADAMTS19 PPP1R3B SMO FAM53C NRXN3 SOX12 FAM162B PCDH19 PTN CTNND2 CECR2 MEX3B EFNB3 MVB12B SPSB4 SORD HNRNPA1 PCDHB2
TEAD2 PCDHGB4 GPR50 NR6A1 GALM TRPC4 MOXD1 HOXD1 PCDHB17P MID1IP1 PLS3 COL26A1 CYP2C60P ARID3A MSH6 CIB2 RIPPLY3 CENPV GTF2IP4 CLCN5 TUBB4A RP11-467L13.5 SELENOV IFT140
